# SCN4B

Organism: Homo sapiens
Source: miEAA, miRTarBase mature

microRNAs (14):
hsa-miR-122-5p, hsa-miR-1225-3p, hsa-miR-1233-3p, hsa-miR-214-3p, hsa-miR-3619-5p, hsa-miR-4299, hsa-miR-4471, hsa-miR-4530, hsa-miR-4710, hsa-miR-582-3p, hsa-miR-657, hsa-miR-761, hsa-miR-7855-5p, hsa-miR-8059
